GO term: 6-phosphofructokinase activity
Species: Macaca mulatta
Database: Gene Ontology annotations
Description: Catalysis of the reaction: ATP + D-fructose-6-phosphate = ADP + D-fructose 1,6-bisphosphate.
Identifier: GO:0003872
Synonyms: 6-phosphofructokinase reduction
Parent terms: is a phosphofructokinase activity
Aspect: molecular function
Evidence codes: IBA biological aspect of ancestor; IEA electronic annotation

Genes annotated directly (3):
- PFKL (phosphofructokinase, liver type): enables, IEA; IBA
- PFKM (phosphofructokinase, muscle): enables, IEA; IBA
- PFKP (phosphofructokinase, platelet): enables, IBA; IEA
